Structure: P12
Species: Caenorhabditis elegans
Database: WormBase anatomy annotations
Description: Postembryonic blast cells for ventral cord motorneurons, ventral hypodermis, vulva, male preanal ganglion; ventral hypodermis in L1
Identifier: WBbt:0004409
Parent terms: is a ventral cord blast cell

Genes expressed here (43):
- ceh-20 (Homeobox protein ceh-20): WBPaper00025016
- let-502 (Rho-associated protein kinase let-502): WBPaper00003517
- plx-1 (Sema domain-containing protein): WBPaper00005257
- ets-4 (Transcription factor ets-4): WBPaper00004512
- mig-5 (Segment polarity protein dishevelled homolog mig-5): WBPaper00028396
- lin-17 (Frizzled-4): WBPaper00027345
- ref-2 (Zinc finger transcription factor ref-2): WBPaper00005355; WBPaper00029055; WBPaper00042262 | uncertain, WBPaper00033076
- qua-1 (Protein qua-1): WBPaper00027129
- pry-1 (Axin-like protein pry-1): WBPaper00005278
- plx-2 (Plexin-2): WBPaper00029396; WBPaper00040551
- cwn-1 (Protein Wnt-1): WBPaper00038522
- eor-1 (C2H2-type domain-containing protein;Zinc finger protein): WBPaper00005344
- dpy-7 (Cuticle collagen dpy-7): WBPaper00002736
- mig-15 (Serine/threonine-protein kinase mig-15): uncertain, WBPaper00032247
- wrt-8 (Warthog protein 8 N-product): WBPaper00003717
- daf-3 (Smad protein daf-3): WBPaper00002915
- daf-12 (Nuclear hormone receptor HR3;Nuclear hormone receptor family member daf-12): WBPaper00004181
- lin-14 (Protein lin-14): WBPaper00001137
- eor-2 (EOR-2): WBPaper00005344
- hlh-3 (Helix-loop-helix protein 3): WBPaper00031977
- unc-40 (Netrin receptor unc-40): WBPaper00002571
- unc-6 (Netrin unc-6): WBPaper00002378; WBPaper00036072
- egl-18 (Putative transcription factor egl-18): WBPaper00006429
- unc-73 (CRAL-TRIO domain-containing protein;DH domain-containing protein;Rho guanine nucleotide exchange factor 26;Triple functional domain protein): WBPaper00003027; WBPaper00026785
- unc-83 (KASH domain-containing protein;Nuclear migration protein unc-83): WBPaper00005053
- pal-1 (Homeobox protein pal-1): WBPaper00040986 | uncertain, WBPaper00004499
- cye-1 (G1/S-specific cyclin-E): WBPaper00005708
- nhr-40 (Nuclear hormone receptor family member nhr-40): WBPaper00028428
- elt-3 (Transcription factor elt-3): WBPaper00003515
- lpr-1 (Lipocalin domain-containing protein;Lipocln_cytosolic_FA-bd_dom domain-containing protein): WBPaper00032973
- dpy-19 (C-mannosyltransferase dpy-19): WBPaper00004437
- hbl-1 (C2H2-type domain-containing protein;Hunchback-like protein): WBPaper00003392; WBPaper00005909
- apr-1 (Adenomatous polyposis coli protein;Adenomatous polyposis coli protein-related protein 1): WBPaper00003991
- psa-3 (Transcriptional coregulator psa-3): WBPaper00027741
- nhr-25 (Nuclear hormone receptor family member nhr-25): WBPaper00004124
- vab-15 (Homeobox protein vab-15): WBPaper00004685
- mir-57 (ncRNA): WBPaper00037133
- egl-20 (Protein Wnt): WBPaper00038522
- mab-5 (Homeobox protein mab-5): WBPaper00001798 | uncertain, WBPaper00001639
- lin-39 (Homeobox protein lin-39): WBPaper00027035
- cul-2 (Cullin-2): WBPaper00003829
- bar-1 (Beta-catenin/armadillo-related protein 1): WBPaper00003200
- let-70 (Ubiquitin-conjugating enzyme E2 2): WBPaper00002501

Genes expressed here: WBPaper00040986 (6):
cnd-1 elt-6 myrf-2 nhr-23 R144.3 rbm-26
